# Ssu72 (Ssu72 RNA polymerase II CTD phosphatase homolog (yeast))

Organism: Mus musculus
Source: TransmiR v3, ChIP-seq

Level 1: binding at a predicted promoter (1):
- mmu-mir-6236
